microRNA set: DNA replication
Species: Homo sapiens
Database: miEAA, miRPathDB GO Biological process mature

microRNAs (22):
- hsa-miR-103a-3p
- hsa-miR-107
- hsa-miR-149-5p
- hsa-miR-155-5p
- hsa-miR-15a-5p
- hsa-miR-182-5p
- hsa-miR-192-5p
- hsa-miR-193b-3p
- hsa-miR-215-5p
- hsa-miR-223-3p
- hsa-miR-24-3p
- hsa-miR-26a-5p
- hsa-miR-296-5p
- hsa-miR-30a-5p
- hsa-miR-30b-5p
- hsa-miR-34a-5p
- hsa-miR-424-5p
- hsa-miR-4747-3p
- hsa-miR-615-3p
- hsa-miR-7855-5p
- hsa-miR-92a-1-5p
- hsa-miR-92a-3p
